# beta-galactosidase activity

Organism: Xenopus laevis
Source: Gene Ontology annotations
Aspect: molecular function
Evidence codes: IEA electronic annotation

Catalysis of the hydrolysis of terminal, non-reducing beta-D-galactose residues in beta-D-galactosides.

Genes annotated directly: enables, IEA (4):
glb1l2.L, glb1l2.S, glb1.L, glb1l.L

Identifier: GO:0004565
Parent terms: is a galactosidase activity
